Organism: Danio rerio
Source: Gene Ontology annotations
Aspect: cellular component
Evidence codes: IEA electronic annotation

Genes annotated directly (1):
- orc5: part of, IEA

Further genes annotated to more specific terms (3):
- lrwd1 (leucine-rich repeats and WD repeat domain containing 1)
- orc1
- orc3

GO term: origin recognition complex
A multisubunit complex that is located at the replication origins of a chromosome.
Identifier: GO:0000808
Synonyms: ORC; origin of replication recognition complex
Parent terms: is a protein-containing complex; part of chromosome
Child terms with annotated genes: nuclear origin of replication recognition complex (3)
